ZNF281 (zinc finger protein 281)
Homo sapiens, ChEA3 tissue library, colon

Content: genes co-expressed with the factor in samples of this tissue

Co-expressed genes (300):
PRPS1P2, FBXO5, RPS20P31, CTA-276O3.4, UBE2FP3, SERTAD2, TPRKBP2, ZNF324, BBS10, MAGEA2B, AC087350.1, MYC, RP11-397P13.7, HASPIN, RP11-253M7.3, COX6B1P5, AC037482.2, ZBTB6, RP11-602M11.4, RP11-224O19.4, KTI12, KRTAP2-3, PHF5A, AC018867.1, ZBTB21,
RP11-87N3.6, AC091180.1, DPRXP1, RP11-627K11.3, ABHD17AP3, ADNP2, FOXD1, NIFKP9, CTC-571O20.1, MIPEPP1, TBCAP3, TCEA1P4, RHOQP1, SAPCD2P3, YOD1, ZNF8-ERVK3-1, RP11-416A17.1, SUPT4H1P1, DDX47, TRIB1, CCT6A2P, FJX1, RP11-1072C15.1, RP13-672B3.5, RP11-667M19.4,
RP11-365D23.2, BDNF, RP11-475I24.7, ADO, RP11-214K3.5, AF224669.3, TYW2, SCGB3A2, CYCSP10, RP11-231P20.5, AC012314.19, RP4-756H11.4, RP11-144H23.2, EID3, ZNF35, SMG8, RP11-536L3.4, DUSP5, TWNK, RP11-479I16.2, GTF3C4, AC133644.3, MTND5P15, SIX4, UTP3,
NR2F2, HNRNPA3P9, RP11-1H8.1, RP11-5P18.1, ATP6V0E1P1, FOSL1, SNRPFP4, ZNF416, NOL6, ZIC5, AC068491.3, PDP1, MSTO2P, DUTP2, NKRF, BYSL, AMOTL2, ZNF180, RP11-397G5.2, RP11-691F15.1, NDUFB1P1, RP11-631M21.7, USPL1, EIF5AP3, FBXW4P1,
RNF225, ZNF597, MED26, PSMD10P1, TSPYL4, FRS2, OVGP1, CYB5D1, PELO, SLC9B2, AC002400.1, RP11-1H8.4, SNRPCP19, RP5-967N21.7, RP11-60E8.4, WEE1, RP11-90P5.1, RP3-425C14.6, ZKSCAN2, RNGTT, RP1-134O19.3, EIF1AD, RP11-248C1.4, HBS1L, PEX12,
PLK4, RP11-115C21.4, CH17-38B12.4, TCF3P1, IPO9, RRS1, RP11-345I18.1, RP13-1056D16.2, MTHFD1L, RP13-26D14.2, BRPF1, BICD1, TICRR, RP11-753G20.2, CTD-2521M24.13, TSPAN5, SMIM13, YRDC, WDR5B, PHF5AP1, PTPN11, KCNT1, RRP15, SEMA7A, SLC35F3,
RBAK, RP3-522J7.5, TSSK5P, RP11-95I19.1, EID2, PHLDA1, MED28P1, SH2D5, SDE2, ATP6V1E2, EXOSC9, WNT16, UBFD1, FIGNL1, CEP170, EXOC8, PHF13, CBLL1, POLR3G, MARS2, CTD-2083E4.5, PMAIP1, HMGB1P7, CHAMP1, SACS,
ZNF304, RP13-638C3.6, IRS1, AC007279.2, SLC41A1, ATG12P2, CAV2, SLC27A6, ZBTB39, DNAJC19P6, RP11-471L13.3, CAMSAP2, DDX28, DUSP7, KIF20A, CKAP2L, MSANTD4, EIF4EBP1P1, RPL6P12, KRTAP4-9, DDI2, UQCC4, GCC1, ZNF695, GRPEL2,
RP11-551G24.2, GZF1, LRRK1, ODAD2, NXPH4, RPL7P49, TSLIG3A, DHFRP1, KRTAP4-7, RP11-460I13.6, SRRM5, NRDC, CCNJ, RP11-457I16.4, RP11-473O4.1, SLC39A6, RP11-715F3.1, PNPLA5, RP11-1084A12.1, AASDHPPT, C4orf46, TAF2, MAGEA2, M1AP, MSANTD3,
CTD-2010I16.1, NUP93, WWC2, AACSP1, WDCP, IARS1, TRMT10C, E2F3, ZNF142, CIBAR1, MKRN3, PKMP3, DDX18, SPRY4, SLC25A1P1, NUP188, MFSD1P1, CLP1, AUNIP, DUSP4, MCTS2, AKR7A2P1, RP13-685P2.7, EIF2AK4, DDTP1,
SRSF2, HEATR6, GNPDA2, DIAPH3, SHCBP1, ALKBH8, RP11-243J16.8, CTD-2339M3.1, GTF2H2C_2, PIP5K1A, NKIRAS1, SRP68P3, ERI1, ZKSCAN4, GRPEL1, CIP2A, DHX9, SETD7, KRTAP2-5P, POPDC3, TMEM201, FAM234B, WDR41, SPDYE22P, NOM1,
DCAF13, HEATR1, RP11-328C8.2, STX2, ZIC2, OVOL3, RANBP6, DRC2, CALU, ZNF17, ZNF830, AHCTF1, EBAG9P1, RP4-713B5.2, RP11-692M12.5, GPR3, ZNF14, OTUD4, POLA1, CTC-224D3.1, NAF1, RAC3, HAUS6, ULBP1, CHST14
